Gene set: 15906272-Table2
Species: Homo sapiens
Database: Harmonizome dataset GeneSigDB Published Gene Signatures
Study: PMID:15906272
Link: http://genesigdb.org/genesigdb/signaturedetail.jsp?signatureId=15906272-Table2
Set type: PubMedID
Association: gene-PubMedID associations by PubMedID of publication reporting gene signature
Measurement: association by data aggregation

Genes (48):
ABHD16A ALCAM ATP13A3 CACYBP CASP8AP2 CFH CFHR2 COL4A5 COP1 COX20 DDX3X EIF3A ESF1 FMR1 GBP3 HAUS3 HELLS HMGB2 HNRNPH1 HNRNPM KDM1B KIF5B KITLG KLK3 KLRK1
KTN1 NOP58 PAXBP1 PLAGL1 PSIP1 REV3L ROCK2 SEPTIN7 SH3BGRL SMARCA5 SMC2 SMC3 SMC4 SSR3 TAF1D TCEA1 TMPO TPM4 TPR UPF3B WSB1 YTHDC1 ZMYM6
